microRNA set: Rab38
Species: Homo sapiens
Database: miEAA, miRTarBase mature

microRNAs (1):
hsa-miR-124-3p
